Set: Nuclear receptors in lipid metabolism and toxicity WP1326
Species: Danio rerio
Database: FishEnrichr library WikiPathways 2018
Set type: genes taking part in a curated pathway

Genes (15):
- abcg1 (ATP binding cassette subfamily G member 1)
- abcd3a (ATP binding cassette subfamily D member 3a)
- abcb11b (ATP binding cassette subfamily B member 11b)
- cyp7a1 (cytochrome P450 family 7 subfamily A member 1)
- nr1h3 (nuclear receptor subfamily 1, group H, member 3)
- cyp4t8 (cytochrome P450, family 4, subfamily T, polypeptide 8)
- abcg5 (ATP binding cassette subfamily G member 5)
- cyp27b1 (cytochrome P450 family 27 subfamily B member 1)
- abcc2 (ATP binding cassette subfamily C member 2)
- cyp3a65 (cytochrome P450, family 3, subfamily A, polypeptide 65)
- cyp26a1 (cytochrome P450 family 26 subfamily A member 1)
- cyp24a1 (cytochrome P450 family 24 subfamily A member 1)
- rarga (retinoic acid receptor gamma a)
- nr1h4 (nuclear receptor subfamily 1, group H, member 4)
- nr1i2 (nuclear receptor subfamily 1, group I, member 2)
